GO term: meiosis I sister chromatid cohesion
Species: Gallus gallus
Database: Gene Ontology annotations
Description: The cell cycle process in which sister chromatids of a replicated chromosome are joined along the entire length of the chromosome during meiosis I.
Identifier: GO:0010789
Synonyms: meiotic sister chromatid cohesion involved in meiosis I
Parent terms: is a meiotic sister chromatid cohesion
Aspect: biological process
Evidence codes: IBA biological aspect of ancestor

Genes annotated directly (1):
- MEIKIN (meiotic kinetochore factor): involved in, IBA
